# calcium ion export (GO:1901660)

Organism: Mus musculus
Source: miEAA, GO Annotations indirect mature

microRNAs (42):
- mmu-miR-5121
- mmu-miR-694
- mmu-miR-466e-3p
- mmu-miR-3065-5p
- mmu-miR-2136
- mmu-miR-466n-3p
- mmu-miR-3074-5p
- mmu-miR-466b-3p
- mmu-miR-188-5p
- mmu-miR-691
- mmu-miR-466d-5p
- mmu-miR-686
- mmu-miR-466k
- mmu-miR-466p-3p
- mmu-miR-466a-3p
- mmu-miR-3967
- mmu-miR-875-3p
- mmu-miR-297b-3p
- mmu-miR-3071-5p
- mmu-miR-410-3p
- mmu-miR-1264-3p
- mmu-miR-764-5p
- mmu-miR-669p-5p
- mmu-miR-1942
- mmu-miR-384-3p
- mmu-miR-1192
- mmu-miR-466d-3p
- mmu-miR-669f-3p
- mmu-miR-466i-5p
- mmu-miR-5104
- mmu-miR-669a-5p
- mmu-miR-466c-3p
- mmu-miR-344d-3p
- mmu-miR-669m-3p
- mmu-miR-218-5p
- mmu-miR-495-3p
- mmu-miR-669l-5p
- mmu-miR-344e-3p
- mmu-miR-467g
- mmu-miR-669f-5p
- mmu-miR-466l-5p
- mmu-miR-223-3p
